SKIN PIGMENTATION TRAITS
Homo sapiens, Enrichr library GWAS Catalog 2025

Set type: genes mapped to variants associated with a trait
Resource: https://www.ebi.ac.uk/gwas

Genes (9):
- SPATA33 (spermatogenesis associated 33)
- FANCA (FA complementation group A)
- IRF4 (interferon regulatory factor 4)
- MC1R (melanocortin 1 receptor)
- OCA2 (OCA2 melanosomal transmembrane protein)
- TYR (tyrosinase)
- HERC2 (HECT and RLD domain containing E3 ubiquitin protein ligase 2)
- BNC2 (basonuclin zinc finger protein 2)
- SLC45A2 (solute carrier family 45 member 2)
